# HP_DRY_HAIR

Organism: Homo sapiens
Source: MSigDB 2026.2.Hs, Human Phenotype Ontology

Dry hair. Hair that lacks the luster (shine or gleam) of normal hair. [https://orcid.org/0000-0003-1773-4011]

Members (24):
ARID1B ASL BCS1L ERCC6 ERCC8 FOCAD GJA1 GNPTAB KRT17 KRT6B KRT74 LPAR6 NECTIN1 OFD1 PADI3 PPP1R13L PQBP1 PTBP1 RPL21 SMARCA2 SPINK5 SVBP TM2D3 WNT10A

Exact source: HP:0011359
